GO term: ATPase-coupled intramembrane lipid carrier activity
Species: Rattus norvegicus
Database: Gene Ontology annotations
Description: Catalysis of the movement of lipids from one membrane leaflet to the other, driven by ATP hydrolysis. This includes flippases and floppases.
Identifier: GO:0140326
Parent terms: is a intramembrane lipid carrier activity; is a ATP-dependent activity
Child terms with annotated genes: flippase activity (16); floppase activity (16)
Aspect: molecular function
Evidence codes: EXP inferred from experiment; IBA biological aspect of ancestor; IEA electronic annotation; ISO sequence orthology; ISS sequence or structural similarity

Genes annotated directly (11):
- Atp8b4 (ATPase phospholipid transporting 8B4 (putative)): enables, IEA; IBA
- Atp8b5 (ATPase, class I, type 8B, member 5): enables, IEA; IBA
- Atp8b1 (ATPase phospholipid transporting 8B1): enables, EXP PMID:19027009; IEA; IBA; ISO
- Abca7 (ATP binding cassette subfamily A member 7): enables, ISO
- Abcb4 (ATP binding cassette subfamily B member 4): enables, IEA; ISS; ISO
- Abca12 (ATP binding cassette subfamily A member 12): enables, ISO
- Atp8a2 (ATPase phospholipid transporting 8A2): enables, IEA
- Abca3 (ATP binding cassette subfamily A member 3): enables, IEA; ISS; ISO
- Abcb1b (ATP-binding cassette, sub-family B member 1B): enables, IEA; ISS
- Atp9a (ATPase phospholipid transporting 9A): enables, IEA
- Atp9b (ATPase phospholipid transporting 9B): enables, IEA; IBA

Genes annotated directly: enables, IEA; IBA; ISO (5):
Atp10a Atp10d Atp8b3 Atp10b Atp8b2

Genes annotated directly: enables, IEA; ISO (7):
- Abca1 (ATP binding cassette subfamily A member 1)
- Abca4 (ATP binding cassette subfamily A member 4)
- Abcb1a (ATP binding cassette subfamily B member 1A)
- Atp11a (ATPase phospholipid transporting 11A)
- Atp11b (ATPase phospholipid transporting 11B (putative))
- Atp11c (ATPase phospholipid transporting 11C)
- Atp8a1 (ATPase phospholipid transporting 8A1)

Further genes annotated to more specific terms (6):
Abca2, Abcg1, Cdc50a, Cdc50b, Mfsd2a, Rft1
